Organism: Mus musculus
Source: miEAA, miRTarBase mature

microRNAs (1):
- mmu-let-7b-5p

microRNA set: Ndst3
